Localized insulin-derived Amyloidosis
Homo sapiens, DISEASES (Jensen lab), knowledge channel; confidence from 1 to 5

Identifier: AmyCo:16

Genes annotated directly: confidence 4, AmyCo (5):
- APOA1 (apolipoprotein A1)
- APCS (amyloid P component, serum)
- APOE (apolipoprotein E)
- INS (insulin)
- APOA4 (apolipoprotein A4)
